# PD229809

Organism: Homo sapiens
Source: Probes & Drugs

Targets (6):
- GAA (alpha glucosidase): biochemical pActivity 4.35
- KDM4E (lysine demethylase 4E): biochemical pActivity 4.55
- MAPK1 (mitogen-activated protein kinase 1): biochemical pActivity 4.4
- MAPT (microtubule associated protein tau): biochemical pActivity 5.1
- NPSR1 (neuropeptide S receptor 1): biochemical pActivity 5.5
- RORC (RAR related orphan receptor C): biochemical pActivity 4.72
